Gene set: Blood-granulocyte
Species: Homo sapiens
Database: Harmonizome dataset Tabula Sapiens Gene-Cell Associations
Description: granulocyte from blood associated with CL_0000094 (Tabula Sapiens)
Set type: cell type
Association: gene-cell type associations by differential expression of gene across cell types
Measurement: gene expression by RNA-seq

Genes (100):
SLC8A1, CSTB, CYP2E1, ACP5, AK4, AKR1B1, EMC10, CSTA, LPCAT1, LRRK2, GCHFR, FADS2, FDX1, FCN1, NCAM1, KBTBD11, PROC, S100A9, FTL, SUCLG1, CIB2, S100A8, QDPR, IFI6, SERPINA1,
GAMT, NDRG2, CTSH, CHEK1, CADM1, MS4A4A, MSRA, PPY, BPHL, REPS2, CTSD, CLU, NME4, LDHB, PHPT1, KIAA1191, BZW2, ECHS1, PRDX2, SH3YL1, ACAA2, GNG5, ISOC1, FADS1, CTSS,
ROGDI, SNRNP25, TMED3, HLA-DMA, HLA-DPA1, CD36, HLA-DRA, COX7B, XPO4, IFI27L1, COA1, ABAT, BEX4, TYROBP, TIMM8B, FBLN2, SNRPN, LYZ, HOMER2, DNASE1L3, RAB29, TNNT1, NDUFS6, STRADB, AIFM1,
CTSZ, DCPH1, SLC2A1, NPC2, ATP1B1, SNX10, NDUFA7, NQO2, UQCR10, GRN, MYLK, AIM2, MNDA, MRPL12, NCF2, TMEM223, CRIP3, OCIAD2, UQCRFS1, MSRB2, DAG1, AIF1, COX5A, MTCH2, CCR2
